# negative regulation of motile cilium assembly

Organism: Rattus norvegicus
Source: Gene Ontology annotations
Aspect: biological process
Evidence codes: IEA electronic annotation; ISO sequence orthology

Any process that stops, prevents or reduces the frequency, rate or extent of motile cilium assembly.

Genes annotated directly (2):
- Katnip (katanin interacting protein): involved in, IEA; ISO
- Rab10 (RAB10, member RAS oncogene family): involved in, ISO

Identifier: GO:1905504
Parent terms: is a negative regulation of cilium assembly; is a regulation of motile cilium assembly
Regulates: negatively regulates motile cilium assembly
